Organism: Homo sapiens
Source: Probes & Drugs

Targets (7):
- DRD3 (dopamine receptor D3): biochemical pActivity 4.09
- DRD4 (dopamine receptor D4): biochemical pActivity 4.43
- KDM4E (lysine demethylase 4E): biochemical pActivity 4.4
- MAPT (microtubule associated protein tau): biochemical pActivity 4.6
- NFKBIA (NFKB inhibitor alpha): inhibitor
- RECQL (RecQ like helicase): biochemical pActivity 6.45
- TGR: biochemical pActivity 5.5

Compound: Fucoxanthin
